Relations of Homo sapiens ZNF761 in curated interaction databases, through Pathway Commons

ZNF761 interacts with CUL3 (BioGRID) [PMID 35563538]; CUL9 (BioGRID) [PMID 33961781]; NOTCH2 (BioGRID) [PMID 33961781]; NXF1 (BioGRID) [PMID 22658674]; RBM4B (BioGRID) [PMID 33961781]; TRIM28 (BioGRID) [PMID 33961781, 35271311]; TRIM44 (IntAct/BioGRID) [PMID 28514442, 33961781]; ZNF467 (BioGRID) [PMID 33961781].